# regulation of membrane depolarization (GO:0003254)

Organism: Drosophila melanogaster
Source: FlyEnrichr library GO Biological Process GeneRIF Predicted zscore
Set type: genes predicted for the term from their co-expression with genes already linked to it

Genes (113):
- Srpk79D (Serine-arginine protein kinase at 79D)
- Ubi-p63E (Ubiquitin-63E)
- ATP7 (ATP7)
- kat-60L1 (katanin p60-like 1)
- capu (cappuccino)
- CSN1a (COP9 signalosome subunit 1a)
- Vrp1 (Verprolin 1)
- Ucp4C (Uncoupling protein 4C)
- Kap-alpha1 (karyopherin alpha1)
- Mpc1 (Mitochondrial pyruvate carrier)
- DCAF12 (DDB1 and CUL4 associated factor 12)
- Pen (Pendulin)
- mfrn (mitoferrin)
- Clk (Clock)
- toc (toucan)
- endos (endosulfine)
- Topors (Topoisomerase I-interacting protein)
- ord (orientation disruptor)
- Vps8 (Vacuolar protein sorting 8)
- Rhau (RHAU helicase)
- Cdlc2 (Cytoplasmic dynein light chain 2)
- sws (swiss cheese)
- YME1L (YME1 like ATPase)
- Miro (Mitochondrial Rho)
- park (parkin)
- gish (gilgamesh)
- Klp59C (Kinesin-like protein at 59C)
- Erk7 (Extracellularly regulated kinase 7)
- Den1 (Deneddylase 1)
- mtsh (mitoshell)
- Prosalpha6T (Proteasome alpha6 subunit, Testis-specific)
- betaTub85D (beta-Tubulin at 85D)
- Drp1 (Dynamin related protein 1)
- Sirt2 (Sirtuin 2)
- Pi4KIIalpha (Phosphatidylinositol 4-kinase II alpha)
- Lasp (lasp)
- Strip (Striatin interacting protein)
- Usp47 (Ubiquitin specific protease 47)
- Wee1 (Wee1 kinase)
- Ube3a (Ubiquitin protein ligase E3A)
- Ack (Activated Cdc42 kinase)
- RhoGEF3 (Rho guanine nucleotide exchange factor 3)
- Taz (Tafazzin)
- CG33791 (uncharacterized protein)
- Uch (Ubiquitin carboxy-terminal hydrolase)
- Tob (Transducer of ERBB2)
- CLIP-190 (Cytoplasmic linker protein 190)
- cmb (combover)
- Prosalpha4T1 (Proteasome alpha4 subunit, Testis-specific 1)
- cnn (centrosomin)
- topi (matotopetli)
- orb (oo18 RNA-binding protein)
- CG14740 (uncharacterized protein)
- exu (exuperantia)
- Ufd1 (Ubiquitin fusion-degradation 1-like)
- Pcyt2 (Phosphocholine cytidylyltransferase 2)
- Klp59D (Kinesin-like protein at 59D)
- Cp110 (Centriolar coiled coil protein 110kDa)
- mil (milkah)
- kermit (kermit)
- tilB (touch insensitive larva B)
- achi (achintya)
- orb2 (orb2)
- MAN1 (MAN1)
- Acp26Aa (Accessory gland protein 26Aa)
- CG10298 (uncharacterized protein)
- rho-7 (rhomboid-7)
- mei-S332 (meiotic from via Salaria 332)
- Mst77F (Male-specific transcript 77F)
- Root (Rootletin)
- ana1 (anastral spindle 1)
- hmw (hemingway)
- HtrA2 (HTRA2-related serine protease)
- knon (knotted onions)
- Fancm (Fanconi anemia group M helicase)
- bb8 (big bubble 8)
- Duba (Deubiquitinating enzyme A)
- chb (chromosome bows)
- Snp (Snipper)
- Ntf-2r (Nuclear transport factor-2-related)
- tant (tantalus)
- Rtf1 (Rtf1)
- mib2 (mind bomb 2)
- spir (spire)
- Pkd2 (Polycystic kidney disease 2)
- Hsp60C (Heat shock protein 60C)
- eIF4E3 (eukaryotic translation initiation factor 4E3)
- sra (sarah)
- bru1 (bruno 1)
- lobo (lost boys)
- cup (cup)
- DJ-1alpha (DJ-1alpha)
- Cdc7 (Cdc7 kinase)
- Cul3 (Cullin 3)
- twin (twin)
- tio (tiptop)
- wash (washout)
- Mul1 (Mitochondrial E3 ubiquitin protein ligase 1)
- ms(3)K81 (male sterile (3) K81)
- CYLD (Cylindromatosis)
- dany (distal antenna-young)
- Atg16 (Autophagy-related 16)
- loqs (loquacious)
- Atf-2 (Activating transcription factor-2)
- Prx4 (Peroxiredoxin 4)
- Gem3 (Gemin 3)
- GstS1 (Glutathione S transferase S1)
- yuri (yuri gagarin)
- spn-F (spn-F)
- vis (vismay)
- ProtB (Protamine B)
- Lkb1 (Lkb1 kinase)
- MCPH1 (Microcephalin)
